Organism: Drosophila melanogaster
Source: FlyEnrichr library GO Biological Process GeneRIF Predicted zscore
Set type: genes predicted for the term from their co-expression with genes already linked to it

Genes (20):
woc rod rig jumu Nup358 hop Spc105R pds5 nito Mi-2 Girdin Cenp-C dx Nup153 Dcr-1 dom Polr2A mei-41 Sym Mgtor

Gene list: regulation of intracellular transport (GO:0032386)
